# positive regulation of protein localization to cell cortex

Organism: Gallus gallus
Source: Gene Ontology annotations
Aspect: biological process
Evidence codes: IEA electronic annotation; ISS sequence or structural similarity

Any process that activates or increases the frequency, rate or extent of protein localization to cell cortex.

Genes annotated directly (4):
- GNAI1 (G protein subunit alpha i1): involved in, IEA; ISS
- EPB41L2 (erythrocyte membrane protein band 4.1 like 2): involved in, IEA
- EPB41 (erythrocyte membrane protein band 4.1): involved in, IEA; ISS
- NUMA1 (nuclear mitotic apparatus protein 1): involved in, IEA

Identifier: GO:1904778
Synonyms: positive regulation of protein localisation to cell cortex; up regulation of protein localisation to cell cortex; up regulation of protein localization to cell cortex; up-regulation of protein localisation to cell cortex; up-regulation of protein localization to cell cortex; upregulation of protein localisation to cell cortex
Parent terms: is a positive regulation of protein localization to cell periphery; is a regulation of protein localization to cell cortex
Regulates: positively regulates protein localization to cell cortex
